Organism: Homo sapiens
Source: Orphanet rare diseases and associated genes

Associated genes (1):
- KARS1 (lysyl-tRNA synthetase 1): disease-causing germline mutation(s), PMID:28887846 PMID:30737337

Disease: Adult-onset progressive leukoencephalopathy-early-onset deafness
A rare genetic neurological disorder characterized by congenital or early-onset sensorineural deafness and adult-onset progressive leukoencephalopathy. Progressive cognitive impairment and behavioral abnormalities are observed in the second or third decade of life, sometimes preceded by mild developmental delay and learning difficulties. Visual impairment in adult age has been reported. No central nervous system calcification is reported.
Identifier: ORPHA:652532
Parent terms: is a Rare syndromic genetic deafness; is a Leukodystrophy
